Organism: Homo sapiens
Source: Enrichr library Enrichr Users Contributed Lists 2020
Set type: gene lists contributed by users
Resource: https://maayanlab.cloud/Enrichr

Genes (29):
- ANKS1B (ankyrin repeat and sterile alpha motif domain containing 1B)
- APBA1 (amyloid beta precursor protein binding family A member 1)
- ARHGAP27 (Rho GTPase activating protein 27)
- BEGAIN (brain enriched guanylate kinase associated)
- BRAF (B-Raf proto-oncogene, serine/threonine kinase)
- CACNG4 (calcium voltage-gated channel auxiliary subunit gamma 4)
- CIT (citron rho-interacting serine/threonine kinase)
- CTNND2 (catenin delta 2)
- CYLD (CYLD lysine 63 deubiquitinase)
- DACT3 (dishevelled binding antagonist of beta catenin 3)
- DLG2 (discs large MAGUK scaffold protein 2)
- DLG4 (discs large MAGUK scaffold protein 4)
- DLGAP2 (DLG associated protein 2)
- DLGAP3 (DLG associated protein 3)
- EPB41L1 (erythrocyte membrane protein band 4.1 like 1)
- GRIN2B (glutamate ionotropic receptor NMDA type subunit 2B)
- LRRC7 (leucine rich repeat containing 7)
- NETO1 (neuropilin and tolloid like 1)
- PARD3 (par-3 family cell polarity regulator)
- PCLO (piccolo presynaptic cytomatrix protein)
- PLPP6 (phospholipid phosphatase 6)
- PPFIA3 (PPFI scaffold protein A3)
- SHANK3 (SH3 and multiple ankyrin repeat domains 3)
- SHISA7 (shisa family member 7)
- SPATA2L (spermatogenesis associated 2 like)
- SYNGAP1 (synaptic Ras GTPase activating protein 1)
- TENM4 (teneurin transmembrane protein 4)
- UBASH3B (ubiquitin associated and SH3 domain containing B)
- USP43 (ubiquitin specific peptidase 43)

Set: Upregulated in shank3 KOs, down in wildtype; shank3 phosphoproteome
